Organism: Homo sapiens
Source: Probes & Drugs

Targets (13):
- LCK (LCK proto-oncogene, Src family tyrosine kinase): biochemical pActivity 7.28
- MAP4K5 (mitogen-activated protein kinase kinase kinase kinase 5): biochemical pActivity 8.0
- PAK1 (p21 (RAC1) activated kinase 1): inhibitor; biochemical pActivity 8.43; cellular pActivity 7.16
- PAK2 (p21 (RAC1) activated kinase 2): inhibitor; biochemical pActivity 7.96
- PAK3 (p21 (RAC1) activated kinase 3): inhibitor
- SIK1 (salt inducible kinase 1): cellular pActivity 7.48
- SIK2 (salt inducible kinase 2): biochemical pActivity 8.05; cellular pActivity 6.51
- SIK3 (SIK family kinase 3): cellular pActivity 4.62
- STK24 (serine/threonine kinase 24): biochemical pActivity 7.37; cellular pActivity 5.77
- STK25 (serine/threonine kinase 25): biochemical pActivity 7.47
- STK26 (serine/threonine kinase 26): biochemical pActivity 7.7; cellular pActivity 5.03
- STK3 (serine/threonine kinase 3): cellular pActivity 5.34
- STK4 (serine/threonine kinase 4): cellular pActivity 4.52

Compound: G-5555
